Relations of Homo sapiens UBE2F in curated interaction databases, through Pathway Commons

UBE2F interacts with CUL1 (BioGRID) [PMID 19942853]; CUL5 (BioGRID) [PMID 22190037, 23300442, 27591266, 33712558]; CUL9 (BioGRID) [PMID 33961781]; DCUN1D1 (BioGRID) [PMID 23201271, 30587576]; DCUN1D2 (BioGRID) [PMID 23201271]; DCUN1D3 (BioGRID) [PMID 23201271]; DCUN1D5 (BioGRID) [PMID 23201271]; EIF2B4 (IntAct) [PMID 19549727]; ELAVL1 (BioGRID) [PMID 19322201]; GNB2 (IntAct) [PMID 32814053]; LCN2 (IntAct/BioGRID) [PMID 32296183]; NAE1 (BioGRID) [PMID 19250909]; PAX6 (IntAct/BioGRID) [PMID 32296183]; PMAIP1 (BioGRID) [PMID 33184273]; PRAME (IntAct) [PMID 19549727]; PRDX1 (BioGRID) [PMID 33712558]; RBX1 (BioGRID) [PMID 33184273, 35982156]; RC3H1 (BioGRID) [PMID 26489670]; RNF34 (IntAct/BioGRID) [PMID 19549727]; RNF7 (BioGRID) [PMID 19250909, 23300442, 25912140, 27591266, 29958295, 33184273 and 3 more]; S100A11 (BioGRID) [PMID 22939629]; STAT1 (IntAct) [PMID 17353931]; TRIM2 (BioGRID) [PMID 36481767]; TYK2 (IntAct) [PMID 19549727]; UBA3 (IntAct/BioGRID) [PMID 19250909, 19549727, 32145688, 34518685, 36253371].
UBE2F interacts with UBE2D2 (BioGRID) [PMID 26344197]; WDR77 (IntAct) [PMID 19549727].